microRNA set: T-helper 17 type immune response (GO:0072538)
Species: Mus musculus
Database: miEAA, GO Annotations indirect mature

microRNAs (34):
mmu-let-7b-5p, mmu-miR-106a-5p, mmu-miR-106b-5p, mmu-miR-124-3p, mmu-miR-125a-5p, mmu-miR-125b-5p, mmu-miR-139-5p, mmu-miR-146a-3p, mmu-miR-146a-5p, mmu-miR-146b-5p, mmu-miR-17-5p, mmu-miR-181a-5p, mmu-miR-1942, mmu-miR-1946a, mmu-miR-1946b, mmu-miR-20a-5p, mmu-miR-223-3p, mmu-miR-23a-3p, mmu-miR-23b-3p, mmu-miR-3082-5p, mmu-miR-329-3p, mmu-miR-338-5p, mmu-miR-34a-3p, mmu-miR-34a-5p, mmu-miR-34c-5p,
mmu-miR-362-3p, mmu-miR-376b-3p, mmu-miR-380-3p, mmu-miR-466f-3p, mmu-miR-466h-3p, mmu-miR-466i-3p, mmu-miR-669f-3p, mmu-miR-871-5p, mmu-miR-93-5p
